# chenodeoxycholate 7-alpha-dehydrogenase (NAD+) activity

Organism: Escherichia coli K-12
Source: Gene Ontology annotations
Aspect: molecular function
Evidence codes: EXP inferred from experiment; IEA electronic annotation

Catalysis of the reaction: chenodeoxycholate + NAD+ = 7-oxolithocholate + H+ + NADH.

Genes annotated directly (1):
- hdhA (7-alpha-hydroxysteroid dehydrogenase): enables, EXP PMID:2007545; IEA

Identifier: GO:0106281
Parent terms: is a steroid dehydrogenase activity, acting on the CH-OH group of donors, NAD or NADP as acceptor
